CDK19
Homo sapiens, Harmonizome dataset PhosphoSitePlus Substrates of Kinases

cyclin-dependent kinase 19. This gene encodes a protein that is one of the components of the Mediator co-activator complex. The Mediator complex is a multi-protein complex required for transcriptional activation by DNA binding transcription factors of genes transcribed by RNA polymerase II. The protein encoded by this gene is similar to cyclin-dependent kinase 8 which can also be a component of the Mediator complex. Alternative splicing results in multiple transcript variants encoding distinct isoforms. [provided by RefSeq, Jul 2014] (NCBI Entrez Gene Database, 23097)

Link: http://www.ncbi.nlm.nih.gov/gene/23097
Set type: kinase
Association: substrate-kinase associations from low-throughput or high-throughput phosphoproteomics data
Measurement: association by data aggregation

Genes (2):
EIF3F, PAK1
